microRNA set: CTB-92J24.2
Species: Homo sapiens
Database: miEAA, NPInter mature

microRNAs (15):
- hsa-miR-4295
- hsa-miR-543
- hsa-miR-130a-3p
- hsa-miR-130b-3p
- hsa-miR-301b-3p
- hsa-miR-302a-3p
- hsa-miR-454-3p
- hsa-miR-486-3p
- hsa-miR-302b-3p
- hsa-miR-19b-1-5p
- hsa-miR-302d-3p
- hsa-miR-3666
- hsa-miR-490-3p
- hsa-miR-301a-3p
- hsa-miR-372-3p
